GO term: acetoacetyl-CoA hydrolase activity
Species: Homo sapiens
Database: Gene Ontology annotations
Description: Catalysis of the reaction: acetoacetyl-CoA + H2O = acetoacetate + CoA + H+.
Identifier: GO:0047603
Parent terms: is a acyl-CoA hydrolase activity
Aspect: molecular function
Evidence codes: IEA electronic annotation; ISS sequence or structural similarity

Genes annotated directly (1):
- ACOT8 (acyl-CoA thioesterase 8): enables, IEA; ISS
